Organism: Rattus norvegicus
Source: Alliance of Genome Resources disease annotations
Evidence codes: IEA electronic annotation

Associated genes (1):
- Rab3gap2 (RAB3 GTPase activating non-catalytic protein subunit 2): implicated via orthology, IEA based on RAB3GAP2 (Hsa)

Disease: Warburg micro syndrome 2
A Warburg micro syndrome that has material basis in autosomal recessive inheritance of homozygous or compound heterozygous mutation in the RAB3GAP2 gene on chromosome 1q41.
Identifier: DOID:0110717
Synonyms: MICRO SYNDROME 2; WARBM2
Parent terms: is a Warburg micro syndrome
